Organism: Aspergillus nidulans FGSC A4
Source: Gene Ontology annotations
Aspect: molecular function
Evidence codes: IBA biological aspect of ancestor

Genes annotated directly: enables, IBA (5):
ANIA_04531, ANIA_05183, ANIA_06555, ANIA_07292, ANIA_09410

GO term: monoacylglycerol lipase activity
Catalysis of the reaction: a monoacylglycerol + H2O = a fatty acid + glycerol + H+.
Identifier: GO:0047372
Parent terms: is a lipase activity; is a carboxylic ester hydrolase activity
